Gene list: EHEB
Species: Homo sapiens
Database: Harmonizome dataset GDSC Cell Line Gene Expression Profiles
Description: Human chronic B cell leukemia cell line;established from the peripheral blood of a 69-year-old woman with B-CLL (chronic lymphocytic leukemia) prior treatment by EBV-transformation in 1988; cell line may represent rather a B-lymphoblastoid cell line than a bona fide B-CLL cell line. (BRENDA Tissue and Enzyme Source Ontology, BTO_0003276)
Set type: cell line
Association: gene-cell line associations by differential expression of gene across cell lines
Measurement: gene expression by microarray

High expression (441):
IPCEF1, TACC1, UBE2NL, CHD2, ADAM30, MYH1, SCTR, DNAH17, KLHL18, ADPRH, FAM30A, TNFRSF13B, SNX11, H4C2, ENTPD1, RPL13A, CXCR3, TBX21, PCDHGB5, MAPK10, GPSM3, IGFALS, MS4A1, MARCO, EPHB1,
HOXA3, UVRAG, DUSP2, F11, SLAMF1, NOTCH4, IFNA4, CYTH1, CCL4, ARHGAP17, GP1BB, DMD, MSL3, TTLL2, NOS1, AQP8, FGR, F13A1, TNFRSF11A, RASGRP3, RAB11B, FPR3, DNAI4, FAM153A, LHB,
RNF121, LAG3, CD300A, CBLIF, VNN2, JAK3, PTPN6, PARG, PLA2G2E, PAX5, TRAF3, OR1D2, FNBP1, NME8, LRRK1, FUT7, SP110, DTNB, IFI30, RB1, AP4E1, KRTAP5-8, FAM110D, DUX1, LTA,
SCYL3, PIK3R5, GDF9, FRMD4A, CD58, CDX4, IRF2, MOBP, KLK1, PASK, CD80, RAB8B, RBP3, FCMR, TUT7, MBD5, RGS1, GABRA4, SLC10A2, UGT2B17, WAS, RPL22, CCR6, CD53, GPR15,
PSME1, RGSL1, ISCU, ITSN2, MYL10, PPP1R16B, ACRV1, EBI3, LIM2, TRADD, TREX1, CEPT1, RPL31, RGS20, TPO, NR6A1, ACKR5, CAV3, AKAP13, ANXA6, SLC6A4, IRF7, TDP1, IRF5, OPRL1,
UGT2B15, MYOG, NCR2, OLAH, EVX1, PLEK, RUNX3, TNFRSF1B, RPL13, LGALS14, CLEC16A, ADAM8, CFAP44, TTC31, CFLAR, HLA-A, ABCA12, CD48, PRL, TNF, CACNB4, TPPP, NUDT13, RBPJL, ADGRA3,
HYAL4, IKZF2, ATP2A1, TUBA8, IGHV1-69, CD40, LILRB1, ACADM, GLP1R, MEOX1, E2F4, ADAMTS7, FAS, SDK1, TNFAIP8, MVK, ATP8A1, TAS2R9, MC5R, SGMS1, MAP3K5, RPL29, FGF6, L1TD1, DEFA5,
TAP1, TRAF3IP3, MX2, KCNJ10, ZFYVE26, BMP10, ATF7, ZNF324B, APOBEC3G, ZBTB38, GZMK, KIR3DX1, FGF4, PRPSAP2, CASR, CD69, IL2RB, DCAF1, MOXD1, ZNF267, SLAMF7, STMN3, CHST7, HBBP1, TMEM131L,
SIDT1, CYP3A43, ZBTB32, NFKBIE, HLA-G, NSD1, GBA3, PGLYRP4, ZNF235, KRT76, TNFSF14, LOC400655, MBD2, IFIH1, TNFSF9, P2RY10, NEU3, RIN3, SLURP1, PWWP2A, CRX, TEC, DLEC1, HLA-E, NUDT18,
IVL, FCER2, MNDA, HIVEP3, LCP1, TMEM140, TANK, KCNIP2, NFKBIA, ICAM3, CTSH, DSC1, CD86, CCL8, IRS4, HLA-F, CD19, GRIN1, IL21R, UNC119, IL3RA, TLR6, GIMAP4, RPL3, CELA2B,
AFP, TFEB, IL15, EPN1, CAPN11, ZNF221, EVI2B, ZNF157, PLA1A, RPL4, FCGR2B, LRCH1, SHC3, BLNK, GIMAP5, CNR2, CNMD, ACOXL, RCBTB2, HLA-DPB1, TFF2, HCK, RPS15A, MUSK, CD52,
GATA1, DNASE1L3, APOL3, CLEC4M, PBX3, CLDN14, PPA1, CYP2A6, ITGB7, TNIP1, GRK1, TGFBRAP1, GRPR, TACR1, SLCO5A1, CYLD, NOD2, IGKC, CCL22, CRHR2, KIF3A, CSH2, TLR7, PSME2, ZKSCAN3,
LAP3, SLC10A1, PRY, REN, TAB1, LY86, PCM1, AIM2, TAP2, TLR1, IGHG1, CYTIP, GCGR, UPB1, DUSP22, P2RX2, RPLP0, TNFAIP3, ZNF174, IMPG2, HPS6, ADGRE1, CNTNAP1, CDV3, OR5I1,
HLA-DQA1, SEMA4A, GZMM, HTR5A, SLC12A6, ADCY10, HLA-DQB1, ACADS, MC2R, TBC1D22A, FCGR2C, PGLYRP1, RNASE6, TNFRSF8, MBD1, RHOG, DBI, RPL12, RABGAP1L, LAPTM5, DNAJB14, TRIM5, CD244, CYBB, PLG,
BTN2A2, COQ6, OR7E47P, KCNN3, SIT1, CYP2F1, IKZF5, KIR3DL2, H2BC15, CLIC2, SULT1B1, EPS15, AICDA, MYO9B, MAST3, ZBTB25, PRKCD, TRAF1, ST6GAL1, SIGLEC9, BLK, H4C4, SZT2, APLNR, IL7,
HLA-B, P2RY14, ACBD4, PNOC, MKNK2, TLK1, PRX, RAB29, OR7C2, MOB1A, BCAS3, SEMA7A, LPXN, IFNA10, TNFRSF17, GFOD1, NIPSNAP3B, WDR4, KLF12, RPL17, UBE2L6, ZBTB7B, POU3F1, IL4, H3C6,
CRYZ, POU2AF1, PBX2, NCOA1, ANO3, IL19, CYP11B1, HLA-DRB1, LY75, NR3C1, CD93, OXA1L, NPY6RP, ITPR2, SNX4, GRHPR, FBXW4, PACS1, BCAN, HLA-DMB, TRIM22, AIRE, IGFLR1, OR2J2, ABCB11,
MX1, ESS2, PHF11, OXT, HLA-DQB2, CHFR, PSMB9, LY9, RPL19, DNAAF1, STAP1, RAP1A, ME2, SMARCA2, CYP1A2, UBA7

Low expression (116):
- ZNF623 (zinc finger protein 623)
- GPS1 (G protein pathway suppressor 1)
- SLC22A5 (solute carrier family 22 member 5)
- EDC3 (enhancer of mRNA decapping 3)
- STK39 (serine/threonine kinase 39)
- ANKMY2 (ankyrin repeat and MYND domain containing 2)
- RRP15 (ribosomal RNA processing 15 homolog)
- S100A13 (S100 calcium binding protein A13)
- VARS1 (valyl-tRNA synthetase 1)
- FNBP1L (formin binding protein 1 like)
- RPS6KC1 (ribosomal protein S6 kinase C1)
- DNMT3B (DNA methyltransferase 3 beta)
- VAPB (VAMP associated protein B and C)
- TBC1D16 (TBC1 domain family member 16)
- BCL6 (BCL6 transcription repressor)
- RCN2 (reticulocalbin 2)
- GMPPA (GDP-mannose pyrophosphorylase A)
- ATG7 (autophagy related 7)
- DOP1B (DOP1 leucine zipper like protein B)
- EGLN2 (egl-9 family hypoxia inducible factor 2)
- MICAL3 (microtubule associated monooxygenase, calponin and LIM domain containing 3)
- RCAN3 (regulator of calcineurin 3)
- PGRMC1 (progesterone receptor membrane component 1)
- EPHB4 (EPH receptor B4)
- ATP7B (ATPase copper transporting beta)
- ABCA2 (ATP binding cassette subfamily A member 2)
- TXNRD1 (thioredoxin reductase 1)
- TMED2 (transmembrane p24 trafficking protein 2)
- AP2M1 (adaptor related protein complex 2 subunit mu 1)
- CKLF (chemokine like factor)
- APLP2 (amyloid beta precursor like protein 2)
- BZW2 (basic leucine zipper and W2 domains 2)
- HACD3 (3-hydroxyacyl-CoA dehydratase 3)
- STX3 (syntaxin 3)
- SLC33A1 (solute carrier family 33 member 1)
- CALU (calumenin)
- CYP20A1 (cytochrome P450 family 20 subfamily A member 1)
- TWSG1 (twisted gastrulation BMP signaling modulator 1)
- SRGAP2 (SLIT-ROBO Rho GTPase activating protein 2)
- PRKCI (protein kinase C iota)
- MEGF9 (multiple EGF like domains 9)
- EMD (emerin)
- SLC30A1 (solute carrier family 30 member 1)
- MLXIP (MLX interacting protein)
- TPD52L2 (TPD52 like 2)
- AK1 (adenylate kinase 1)
- FLCN (folliculin)
- TSPAN3 (tetraspanin 3)
- SPRED2 (sprouty related EVH1 domain containing 2)
- CLINT1 (clathrin interactor 1)
- IFT122 (intraflagellar transport 122)
- AFAP1 (actin filament associated protein 1)
- ANXA2P3 (annexin A2 pseudogene 3)
- LIG3 (DNA ligase 3)
- MORF4L2 (mortality factor 4 like 2)
- CLCA2 (chloride channel accessory 2)
- POFUT1 (protein O-fucosyltransferase 1)
- RNF2 (ring finger protein 2)
- NOL12 (nucleolar protein 12)
- DBN1 (drebrin 1)
- IFT140 (intraflagellar transport 140)
- RBFOX2 (RNA binding fox-1 homolog 2)
- LZTFL1 (leucine zipper transcription factor like 1)
- TNNT1 (troponin T1, slow skeletal type)
- PXN (paxillin)
- LRRC59 (leucine rich repeat containing 59)
- SIRT6 (sirtuin 6)
- ACVR1B (activin A receptor type 1B)
- IMPA2 (inositol monophosphatase 2)
- RTN3 (reticulon 3)
- PPFIA1 (PPFI scaffold protein A1)
- HIP1 (huntingtin interacting protein 1)
- CCSER2 (coiled-coil serine rich protein 2)
- NUAK1 (NUAK family kinase 1)
- SCG2 (secretogranin II)
- SLC23A2 (solute carrier family 23 member 2)
- BTBD2 (BTB domain containing 2)
- PCYOX1 (prenylcysteine oxidase 1)
- FZD2 (frizzled class receptor 2)
- HRAS (HRas proto-oncogene, GTPase)
- CEBPB (CCAAT enhancer binding protein beta)
- CTIF (cap binding complex dependent translation initiation factor)
- RGS5 (regulator of G protein signaling 5)
- GANAB (glucosidase II alpha subunit)
- POLE3 (DNA polymerase epsilon 3, accessory subunit)
- ARFIP1 (ARF interacting protein 1)
- PIGQ (phosphatidylinositol glycan anchor biosynthesis class Q)
- HPGD (15-hydroxyprostaglandin dehydrogenase)
- AMFR (autocrine motility factor receptor)
- RNF10 (ring finger protein 10)
- ZNF532 (zinc finger protein 532)
- VPS53 (VPS53 subunit of GARP complex)
- TECR (trans-2,3-enoyl-CoA reductase)
- TST (thiosulfate sulfurtransferase)
- ASB13 (ankyrin repeat and SOCS box containing 13)
- FOXP1 (forkhead box P1)
- MCFD2 (multiple coagulation factor deficiency 2, ER cargo receptor complex subunit)
- CUX1 (cut like homeobox 1)
- MKS1 (MKS transition zone complex subunit 1)
- SMURF2 (SMAD specific E3 ubiquitin protein ligase 2)
- MAP3K12 (mitogen-activated protein kinase kinase kinase 12)
- OAT (ornithine aminotransferase)
- GAB2 (GRB2 associated binding protein 2)
- DEPTOR (DEP domain containing MTOR interacting protein)
- HMGB3P1 (high mobility group box 3 pseudogene 1)
- ARFGEF2 (ARF guanine nucleotide exchange factor 2)
- WFS1 (wolframin ER transmembrane glycoprotein)
- PTPRR (protein tyrosine phosphatase receptor type R)
- MAP4K4 (mitogen-activated protein kinase kinase kinase kinase 4)
- HOOK2 (hook microtubule tethering protein 2)
- ITGB1 (integrin subunit beta 1)
- KLF3 (KLF transcription factor 3)
- GABARAPL1 (GABA type A receptor associated protein like 1)
- OCRL (OCRL inositol polyphosphate-5-phosphatase)
- ACTR8 (actin related protein 8)
- CKB (creatine kinase B)
